cystadenoma
Mus musculus, Alliance of Genome Resources disease annotations

An adenoma that forms a cyst.

Identifier: DOID:2634
Synonyms: cystadenomas; cystoma
Parent terms: is a adenoma; is a Cystic, Mucinous, and Serous Neoplasms
Evidence codes: IEA electronic annotation

Associated genes (1):
- Daxx (Fas death domain-associated protein): marker via orthology, IEA based on DAXX (Hsa)
